TG(20:1(11Z)/20:4(8Z,11Z,14Z,17Z)/20:4(8Z,11Z,14Z,17Z))
Homo sapiens, Harmonizome dataset HMDB Metabolites of Enzymes

Link: http://www.hmdb.ca/metabolites/HMDB50789
Set type: metabolite
Association: protein-metabolite associations by manual literature curation
Measurement: association by literature curation

Genes (34):
APOA1, APOA4, APOA5, APOB, APOC3, APOE, CD36, CEL, CES1, CETP, CPT1A, CPT1B, CPT2, DGAT1, DGAT2, LIPA, LIPC, LIPE, LIPF, LIPG, LPL, MGLL, MOGAT1, MOGAT2, MOGAT3,
MTTP, P4HB, PLB1, PNLIP, PNLIPRP1, PNLIPRP2, PNPLA3, PNPLA4, SLC27A1
